COPII-coated vesicle cargo loading
Rattus norvegicus, Gene Ontology annotations

The formation of a macromolecular complex between the COPII coat proteins and proteins and/or lipoproteins that are going to be transported by the COPII vesicle to the Golgi.

Identifier: GO:0090110
Synonyms: cargo loading into COPII vesicle; cargo loading into COPII-coated vesicle; cargo selection into COPII-coated vesicle
Parent terms: is a vesicle cargo loading; is a intracellular transport; part of COPII-coated vesicle budding
Aspect: biological process
Evidence codes: IBA biological aspect of ancestor; IEA electronic annotation; ISO sequence orthology; ISS sequence or structural similarity

Genes annotated directly (8):
- Sar1a (secretion associated, Ras related GTPase 1A): involved in, IEA; ISO
- Scap (SREBF chaperone): involved in, ISS
- Sec24a (SEC24 homolog A, COPII component): involved in, IBA; ISO
- Sar1b (secretion associated, Ras related GTPase 1B): involved in, ISS; IEA; ISO
- Sec24c (SEC24 homolog C, COPII component): involved in, IBA; ISO
- Sec24d (SEC24 homolog D, COPII component): involved in, IEA; ISO
- Sec23a (SEC23 A, COPII component): involved in, IBA; IEA; ISO
- Sec31a (SEC31 homolog A, COPII component): involved in, IBA; ISO

Genes annotated directly: involved in, ISO (8):
- Rab1a (RAB1A, member RAS oncogene family)
- Tbc1d20 (TBC1 domain family, member 20)
- Sec13 (SEC13, nuclear pore and COPII component)
- Surf4 (surfeit 4)
- Mia3 (MIA SH3 domain ER export factor 3)
- Sec24b (SEC24 homolog B, COPII component)
- Cideb (cell death-inducing DFFA-like effector b)
- Mia2 (MIA SH3 domain ER export factor 2)
